# transmitter-gated ion channel activity involved in regulation of postsynaptic membrane potential (GO:1904315)

Organism: Drosophila melanogaster
Source: FlyEnrichr library GO Molecular Function 2018
Set type: genes annotated to a Gene Ontology molecular function

Genes (20):
nAChRbeta2, nAChRalpha6, GluRIID, nAChRbeta3, nAChRalpha5, clumsy, GluRIIB, Ir93a, nAChRalpha4, nAChRalpha2, GluRIIC, nAChRalpha3, nAChRalpha7, GluRIIA, Ir21a, GluRIIE, CG11155, nAChRalpha1, nAChRbeta1, Ekar
